Organism: Homo sapiens
Source: miEAA, GO Annotations indirect mature

microRNAs (97):
hsa-miR-4426, hsa-miR-5196-5p, hsa-miR-6165, hsa-miR-4779, hsa-miR-195-5p, hsa-miR-151a-5p, hsa-miR-4784, hsa-miR-3175, hsa-miR-30a-5p, hsa-miR-4257, hsa-miR-4651, hsa-miR-335-5p, hsa-miR-4756-5p, hsa-miR-6785-5p, hsa-miR-4647, hsa-miR-6875-3p, hsa-miR-4739, hsa-miR-4747-5p, hsa-miR-4778-3p, hsa-miR-6721-5p, hsa-miR-1249-5p, hsa-miR-6743-5p, hsa-miR-6731-5p, hsa-miR-4709-3p, hsa-miR-224-5p,
hsa-miR-125b-5p, hsa-miR-3689d, hsa-miR-5195-5p, hsa-miR-132-3p, hsa-miR-5586-3p, hsa-miR-4270, hsa-miR-548a-3p, hsa-miR-6846-3p, hsa-miR-6134, hsa-miR-548f-3p, hsa-miR-548e-3p, hsa-miR-6809-5p, hsa-miR-133a-3p, hsa-miR-3691-3p, hsa-miR-1323, hsa-miR-6880-5p, hsa-miR-1-3p, hsa-miR-4710, hsa-miR-3173-3p, hsa-miR-151b, hsa-miR-4533, hsa-miR-145-5p, hsa-miR-4441, hsa-miR-34a-5p, hsa-miR-5192,
hsa-miR-9500, hsa-miR-3688-5p, hsa-miR-9-5p, hsa-miR-7854-3p, hsa-miR-548az-3p, hsa-miR-185-5p, hsa-miR-486-3p, hsa-miR-877-3p, hsa-miR-3150b-3p, hsa-miR-7-5p, hsa-miR-6891-5p, hsa-miR-216b-3p, hsa-miR-6847-5p, hsa-miR-548ar-3p, hsa-miR-4316, hsa-miR-6823-3p, hsa-miR-199a-3p, hsa-miR-196a-5p, hsa-miR-6859-3p, hsa-miR-4750-3p, hsa-miR-139-3p, hsa-miR-4763-3p, hsa-miR-6883-5p, hsa-miR-1306-5p, hsa-miR-1252-5p,
hsa-miR-4688, hsa-miR-2114-3p, hsa-miR-26b-5p, hsa-miR-4712-3p, hsa-miR-4470, hsa-miR-6814-5p, hsa-miR-1321, hsa-miR-608, hsa-miR-4662b, hsa-miR-155-5p, hsa-miR-30a-3p, hsa-miR-548o-3p, hsa-miR-6754-5p, hsa-miR-6797-5p, hsa-miR-186-5p, hsa-miR-8085, hsa-miR-149-3p, hsa-miR-1827, hsa-miR-4728-5p, hsa-miR-4693-3p, hsa-miR-6851-5p, hsa-miR-1207-5p

microRNA set: keratinization (GO:0031424)
